Gene list: Arachidonic Acid
Species: Homo sapiens
Database: Harmonizome dataset CTD Gene-Chemical Interactions
Description: A long-chain fatty acid that is a C20, polyunsaturated fatty acid having four (Z)-double bonds at positions 5, 8, 11 and 14. (Chemical Entities of Biological Interest Ontology, CHEBI_15843)
Link: http://ctdbase.org/detail.go?type=chem&acc=D016718
Set type: chemical
Association: gene-chemical associations by manual literature curation
Measurement: association by literature curation

Genes (101):
ABCA1 AGT ALOX12 ALOX15 ALOX5 APOA1 APOE ATF2 AVP BAX BCL2 BCL2L1 BID CASP3 CASP8 CASP9 CAT CES1 CES2 CNR2 CSK CXCL8 CYCS CYGB CYP1A1
CYP1A2 CYP1B1 CYP2C19 CYP2C9 CYP2E1 CYP2J2 CYP3A4 EGFR FAAH FADD FAS FASLG FOS GAP43 GCLC GLRX GPX1 GPX4 GSK3B HMOX1 HTR1A IL1A IL1B IL4 IL6
INS ITGA2B ITGB3 JUN KCNK10 KCNK2 KCNK4 KRT18 KRT8 LDLR MAP2K1 MAPK1 MAPK14 MAPK3 MAPT MMP13 MMP2 MMP9 MPO NCF1 NCF2 NOX1 NR1H4 PARP1 PLA2G4A
PLA2G5 PLA2G6 PLAA PLIN2 PON1 PPARA PPARG PTGS1 PTGS2 RXRA SELP SOD1 SOD2 STK11 TNF TNFRSF1A TRPA1 TRPC4 TRPV1 TRPV4 UGT1A1 UGT1A10 UGT1A3 UGT1A4 UGT1A9
UGT2B7
